Myeloid cell, Esophagus, Esophageal Squamous Cell Carcinoma
Homo sapiens, CellMarker 2.0

Cell Ontology: CL:0000763
Papers: Dissecting the single-cell transcriptome network underlying esophagus non-malignant tissues and esophageal squamous cell carcinoma. EBioMedicine 2021 (PMID 34192657) | Dissecting esophageal squamous-cell carcinoma ecosystem by single-cell transcriptomic analysis. Nature communications 2021 (PMID 34489433)
Tissue: Esophagus
Condition: Esophageal Squamous Cell Carcinoma

Marker genes (8):
- LAMP3 (lysosome associated membrane protein 3): experiment (PMID 34489433)
- CD14 (CD14 molecule): experiment (PMID 34489433)
- C1QB (complement C1q B chain): experiment (PMID 34192657)
- LYZ (lysozyme): experiment (PMID 34192657, 34489433)
- CD68 (CD68 molecule): experiment (PMID 34489433)
- IL3RA (interleukin 3 receptor subunit alpha): experiment (PMID 34489433)
- CLEC4C (C-type lectin domain family 4 member C): experiment (PMID 34489433)
- TPSAB1 (tryptase alpha/beta 1): experiment (PMID 34489433)
